microRNA set: secretory vesicle
Species: Mus musculus
Database: miEAA, miRPathDB GO Cellular component mature

microRNAs (3):
- mmu-miR-27a-5p
- mmu-miR-3093-3p
- mmu-miR-3964
